Organism: Homo sapiens
Source: Gene Ontology annotations
Aspect: biological process
Evidence codes: IMP mutant phenotype

Genes annotated directly (1):
- TBX20 (T-box transcription factor 20): involved in, IMP PMID:18834961

GO term: pulmonary vein morphogenesis
The process in which the anatomical structure of the pulmonary venous blood vessels are generated and organized. Pulmonary veins are blood vessels that transport blood from the lungs to the heart.
Identifier: GO:0060577
Parent terms: is a venous blood vessel morphogenesis
